# positive regulation of meiotic nuclear division

Organism: Homo sapiens
Source: Harmonizome dataset GO Biological Process Annotations 2025
Set type: biological process
Association: gene-biological process associations from curated gene annotations
Measurement: association by literature curation

Genes (7):
MEIOSIN, NPM2, OOEP, PRDM9, RAD51AP1, SIRT2, STRA8

Link: http://amigo.geneontology.org/amigo/term/GO:0045836
